Disease: neonatal diabetes mellitus
Species: Mus musculus
Database: Alliance of Genome Resources disease annotations
Description: A diabetes mellitus that is characterized by hyperglycemia occurring within the first 6 months of life.
Identifier: DOID:11717
Synonyms: diabetes mellitus syndrome in newborn infant; neonatal diabetes
Parent terms: is a Infant, Newborn, Diseases; is a diabetes mellitus
Child terms with annotated genes: transient neonatal diabetes mellitus (5); neonatal diabetes mellitus with congenital hypothyroidism (1); permanent neonatal diabetes mellitus (6)
Evidence codes: IEA electronic annotation; TAS traceable author statement

Associated genes (3):
- Ins1 (insulin I): implicated via orthology, IEA based on INS (Hsa)
- Ins2 (insulin II): implicated, TAS (Ins2<em#Arak>) PMID:32699230 | implicated via orthology, IEA based on INS (Hsa)
- Gck (glucokinase): implicated via orthology, IEA based on GLK1 (Sce)

Further genes annotated to more specific terms (5):
- Abcc8 (ATP-binding cassette, sub-family C member 8)
- Glis3 (GLIS family zinc finger 3)
- Kcnj11 (potassium inwardly rectifying channel, subfamily J, member 11)
- Ptf1a (pancreas specific transcription factor, 1a)
- Zfp57 (zinc finger protein 57)
